Organism: Mus musculus
Source: miEAA, miRPathDB GO Biological process mature

microRNAs (1):
mmu-miR-2861

microRNA set: carbohydrate catabolic process
